cellular response to starvation (GO:0009267)
Mus musculus, miEAA, GO Annotations indirect mature

microRNAs (142):
mmu-miR-466i-3p, mmu-miR-1946a, mmu-miR-425-5p, mmu-miR-30a-3p, mmu-let-7b-5p, mmu-miR-19b-3p, mmu-miR-124-3p, mmu-miR-190a-5p, mmu-miR-9-5p, mmu-miR-30c-1-3p, mmu-miR-1958, mmu-miR-742-3p, mmu-miR-467b-5p, mmu-miR-1928, mmu-miR-669m-5p, mmu-miR-34b-5p, mmu-miR-221-3p, mmu-miR-22-3p, mmu-miR-145a-5p, mmu-miR-212-3p, mmu-miR-105, mmu-miR-5127, mmu-miR-132-3p, mmu-miR-466j, mmu-miR-484,
mmu-miR-703, mmu-miR-3085-3p, mmu-miR-344e-3p, mmu-miR-680, mmu-miR-466l-3p, mmu-miR-804, mmu-miR-351-5p, mmu-miR-1896, mmu-miR-10a-5p, mmu-miR-15a-5p, mmu-miR-30e-5p, mmu-miR-149-5p, mmu-miR-27a-5p, mmu-miR-329-3p, mmu-miR-129-2-3p, mmu-miR-26a-5p, mmu-miR-690, mmu-miR-466i-5p, mmu-miR-344c-3p, mmu-miR-3470b, mmu-miR-3105-5p, mmu-miR-200a-3p, mmu-miR-3471, mmu-miR-466l-5p, mmu-miR-467a-5p,
mmu-miR-3078-5p, mmu-miR-210-3p, mmu-miR-362-5p, mmu-miR-344d-3p, mmu-miR-340-5p, mmu-miR-99b-5p, mmu-miR-466m-3p, mmu-miR-3964, mmu-miR-138-5p, mmu-miR-34a-5p, mmu-miR-3966, mmu-miR-3100-5p, mmu-miR-590-3p, mmu-miR-466n-5p, mmu-miR-503-5p, mmu-miR-30a-5p, mmu-miR-466m-5p, mmu-miR-129-5p, mmu-miR-125b-5p, mmu-miR-181c-3p, mmu-miR-694, mmu-miR-199a-5p, mmu-miR-3082-5p, mmu-miR-222-3p, mmu-miR-150-5p,
mmu-miR-758-3p, mmu-miR-466f-3p, mmu-miR-292a-3p, mmu-miR-10b-5p, mmu-miR-182-5p, mmu-miR-155-5p, mmu-miR-466h-5p, mmu-miR-290a-5p, mmu-miR-292a-5p, mmu-miR-3087-3p, mmu-miR-146b-5p, mmu-miR-1264-3p, mmu-miR-139-5p, mmu-miR-665-3p, mmu-miR-3072-3p, mmu-miR-1843a-5p, mmu-miR-205-5p, mmu-miR-1894-3p, mmu-miR-3098-3p, mmu-miR-683, mmu-miR-410-3p, mmu-miR-1971, mmu-miR-129-1-3p, mmu-miR-17-5p, mmu-miR-335-3p,
mmu-miR-452-3p, mmu-miR-450b-3p, mmu-miR-27a-3p, mmu-miR-466k, mmu-miR-290a-3p, mmu-miR-362-3p, mmu-miR-666-3p, mmu-miR-7b-5p, mmu-miR-466o-3p, mmu-miR-195a-5p, mmu-miR-344-3p, mmu-miR-467h, mmu-miR-212-5p, mmu-miR-370-3p, mmu-miR-3089-5p, mmu-miR-3473c, mmu-miR-5125, mmu-miR-448-5p, mmu-miR-5104, mmu-miR-1981-5p, mmu-miR-692, mmu-miR-1892, mmu-miR-3064-3p, mmu-miR-3064-5p, mmu-miR-204-5p,
mmu-miR-376c-3p, mmu-miR-466d-5p, mmu-miR-759, mmu-miR-467e-5p, mmu-miR-3110-5p, mmu-miR-125a-5p, mmu-miR-24-3p, mmu-miR-486a-5p, mmu-miR-30b-3p, mmu-miR-29b-3p, mmu-miR-181a-5p, mmu-miR-217-5p, mmu-miR-188-5p, mmu-miR-1195, mmu-miR-871-5p, mmu-miR-223-3p, mmu-miR-301b-3p
